# Fatty acid degradation

Organism: Drosophila melanogaster
Source: FlyEnrichr library KEGG 2019
Set type: genes taking part in a curated pathway

Genes (32):
Acadvl, Acat1, Acat2, ACOX1, Acox3, Acox57D-d, Acox57D-p, Acsl, Adh, Aldh, Aldh7A1, Arc42, bgm, CG17544, CG31075, CG3902, CG3961, CG4586, CG4592, CG4594, CG4598, CG4860, CG9547, CPT2, Dci,
Echs1, Fdh, hll, Mcad, Mtpalpha, whd, yip2
